# metal resistance: decreased (lithium chloride)

Organism: Candida albicans SC5314
Source: Candida Genome Database phenotype annotations

Genes whose perturbation gives this phenotype (12):
- BRO1 (Bro1p): null, homozygous diploid, classical genetics, YPD plus 150 mM lithium chloride PMID:20581294
- DOA4 (ubiquitin-specific protease): null, homozygous diploid, classical genetics, YPD plus 150 mM lithium chloride PMID:20581294
- MDS3 (Mds3p): null, homozygous diploid, systematic mutation set, slight growth defect in presence of LiCl PMID:12524333
- MRS4 (Fe(2+) transporter): null, homozygous diploid, classical genetics PMID:22846114
- MVB12 (Mvb12p): null, homozygous diploid, classical genetics, YPD plus 150 mM lithium chloride PMID:20581294
- RIM101 (alkaline-responsive transcriptional regulator): null, homozygous diploid, systematic mutation set, slight growth defect in presence of LiCl PMID:12524333; null, homozygous diploid, classical genetics, YPD plus 150 mM lithium chloride PMID:20581294
- SNF7 (ESCRT-III subunit protein): null, homozygous diploid, classical genetics, YPD plus 150 mM lithium chloride PMID:20581294
- VPS20 (ESCRT-III subunit protein): null, homozygous diploid, classical genetics, YPD plus 150 mM lithium chloride PMID:20581294
- VPS22 (ESCRT-II subunit protein): null, homozygous diploid, classical genetics, YPD plus 150 mM lithium chloride PMID:20581294
- VPS28 (ESCRT-I subunit protein): null, homozygous diploid, classical genetics, YPD plus 150 mM lithium chloride PMID:20581294
- VPS36 (ESCRT-II subunit protein): null, homozygous diploid, classical genetics, YPD plus 150 mM lithium chloride PMID:20581294
- VPS4 (AAA family ATPase): null, homozygous diploid, classical genetics, YPD plus 150 mM lithium chloride PMID:20581294

Parent terms: is a metal resistance: decreased
